Organism: Homo sapiens
Source: GeneSigDB
Tissue: Breast
Study organism: Human
Platform: affy_HG-U95Av2
Source paper: PMID 12747878, Table21

Genes (155):
ADAMDEC1, AKAP9, AKR7A2, ANAPC7, ANG, APOL1, ARMCX2, ASAH1, ATP5F1D, AURKA, BEX4, BRCA1, BST2, BTF3, BTN3A2, BTN3A3, C1orf21, CASP4, CCDC28A, CCL13, CCL17, CCL20, CCL5, CD2, CD3D,
CDC50B, CHI3L2, CIRBP, CLDN8, COBLL1, COL4A6, CORO1A, CRIM1, CTDSPL, CXCL10, CXCL11, CXCL9, DCTD, DLX2, DNAAF4, DRC3, DUSP3, EIF3D, ENPP1, ENTPD4, ERCC1, FARP1, FBXO9, FGFR4, FMO5,
GAB2, GABBR1, GBP1, GBP2, GCH1, GLRB, GLT8D1, GNG12, GNLY, GZMB, GZMK, HLA-A, HLA-C, HLA-DMB, HLA-F, IDO1, IFI27, IFI30, IFI35, IFI44, IFI44L, IFI6, IFIT1, IFIT3, IFITM1,
IFITM3, IFNGR2, IL2RG, IRF1, IRF7, IRF9, ISG15, ISG20, ITPR1, JRK, KIFC1, KLK11, LAG3, LAMC2, LAMP3, LCP1, LGALS3BP, LGALS9, LILRB1, LLGL2, LRIG1, LTF, MCAT, MOAP1, MRPL33,
MSC, MTUS1, MX1, MX2, MYBL2, NCOA1, NME1, OAS1, OAS2, OASL, OSBPL1A, PDE4DIP, PER2, PEX19, PIEZO1, PIGF, PLAAT4, PLAUR, PPL, PPP2R5C, PSMB9, PSME2, PTPRC, RPL19, RSAD2,
SALL2, SCO2, SGK1, SHC2, SLC30A9, SMS, SQLE, SSBP2, STAT1, STMN1, TACSTD2, TAP1, TAP2, TNFRSF10B, TNK1, TOP2A, TOX4, TRIM21, TRIM26, TRIP6, TYMP, TYMS, UBE2C, UBE2L6, UBE2S,
UNC13B, WARS1, XAF1, XPO7, ZAP70

Signature: Breast_Huang03_176genes_LNmetastasis
Webtable 2- Genes associated with metagene predictors of lymph-node metastasis
